Organism: Homo sapiens
Source: ChEA3 tissue library, liver
Content: genes co-expressed with the factor in samples of this tissue

Co-expressed genes (300):
SLC37A4, SLC38A3, HOMER2, CERS2, F5, EPHX1, PLG, KNG1, MYCL, KCTD3, LIMD1, RBM47, ANO1, CGNL1, SLC30A10, RNF185, RNF103, TAT, PDZK1, ACSM5, ST6GAL1, MYH14, PEX19, CPT2, ATP2B2,
SLC6A1, OPLAH, SCLY, PCSK6, ATRN, SEC16B, FMO5, KCNJ8, ETNK2, MIA3, RAB43, DCAF8, ATOSA, HJV, HNF4A, F11, FURIN, DHTKD1, DPYS, TFR2, ANKEF1, LONP2, USP30, RP11-568K15.1, ZRANB1,
PGCKA1, VTN, ARSD, R3HDM2, KCTD21, SERPINC1, LAP3, NBPF11, BLNK, SEPHS2, SERINC5, SORBS2, NBPF12, PLEKHA6, NRBP2, BPHL, TIRAP, HMGN2P47, GGCX, KCNJ4, VPS52, ENTPD5, RNASE4, F2, EPB41L5,
FMO4, EHHADH, AKR1C8, PLGLB1, GPLD1, APBA1, FAM184A, PEX1, PTPN3, C1RL, CAPN5, PPP2R5A, MLYCD, IL6R, CRY2, GJB1, RORC, HORMAD2, NTN1, NNT, SOWAHB, PIPOX, ABCB4, RP5-875O13.7, CYP2D6,
MMAA, PDXDC2P, ZBTB18, SDHC, NLRP11, PINK1, ACSM1, WWP1, BTG1P1, ALDH5A1, MOCS1, NR5A2, SORD, MBOAT1, HNF4G, ITIH1, TMPRSS6, NUDT7, NIT1, ZBTB7B, SALL1, CES2, OR10J5, KIAA1671, PTPRK,
RP11-141C7.2, ABCG8, SYNJ2BP, ACSM2B, MTTP, PRRG4, RP4-631H13.6, PLGLB2, F7, ABCB11, CYP4F11, INHBC, GNPNAT1, CTXND1, KLF15, ABAT, SEPSECS, P2RX7, DGAT2, DENND11, PSD4, DGCR5, MICE, CAPN3, C2,
POFUT1, SERPIND1, ACMSD, GOLGA8M, PHB1P11, FGGY, CHDH, ZHX1, PPARA, ABCB1, ERAP1, ANO5, PDXDC1, CYP4F3, AHCYP2, RP1-172H20.4, RP11-231C14.6, SLCO2B1, SLC17A4, BAAT, CFH, ACBD5, POLDIP2, NAA60, KIAA0040,
ART4, CPN2, FLVCR2, KRT18P34, STAC3, IGSF8, ADGRF5, TUBAP4, BHMT2, PRSS51, MYRIP, GNE, HSD17B4, NT5DC1, SLC25A18, CREG1, GOLGA7B, SEMA4G, SLC47A1, NDRG2, PIK3AP1, GPR146, HMGN2P28, AKR1C5P, CDHR5,
SLC7A9, ACSM5P1, SORD2P, BEND7, THTPA, DSG1, LDC1P, PKLR, COQ8A, HMGCS2, TPCN2, ACSM2A, AC009963.3, FBXO27, KLC4, PFN1P4, XDH, RP11-903H12.5, RP4-608O15.3, SRD5A1, DESI1, GANC, CFHR1, ST7, FAM47E,
FDPSP7, FAM91A1, RP11-708J19.3, LIPG, DBH, NEURL1B, MBL1P, HSD17B6, LPIN2, RP11-403P17.5, SAA4, ACOT6, SDC1, HRG, ZP3RP, CYP27A1, ADAM20P1, SORBS1, RP11-815J4.6, ORMDL3, MASP1, PCCA, HAO1, R3HDML, CHN2,
CLCP1, TMT1A, RP11-1036E20.7, SLC38A4, RP11-505K9.4, OGDHL, RETSAT, ZNF839P1, MAT1A, MCCC1, NBPF25P, MYO1B, RPS21P4, AQP9, TPRG1, ANKRD6, GATM, SEC14L4, RP11-73B2.6, BDH1, ARNT, LBX2, PROX1, NFATC3, MTARC2,
MEI4, RP11-494K3.2, NUGGC, CTD-2104P17.1, ADAMTSL4, LRRC77P, CYP4A26P, FAM91A3P, ACOX1, XXBAC-BPG181B23.6, HNRNPA1P62, TMEM63A, A1CF, GLUD1P2, PNPO, SAA2-SAA4, SLC27A2, PAH, TUBA3E, NUS1P2, GC, AC018735.1, IFITM4P, KCND3, PGBD4P3

Transcription factor: IRF6 (interferon regulatory factor 6)
